Curated Gene Ontology annotations of one organism
Evidence codes: EXP inferred from experiment; IDA direct assay; IPI physical interaction; ISS sequence or structural similarity

5'-3' DNA helicase activity (molecular function, GO:0043139)
- dnaB (Replicative DNA helicase DnaB): enables, ISS

ATP hydrolysis activity (molecular function, GO:0016887)
- dnaB: enables, ISS

cellobiose epimerase activity (molecular function, GO:0047736)
- ce (Cellobiose 2-epimerase): enables, EXP PMID:22056431

cellulase activity (molecular function, GO:0008810)
- celA (Cellulase): enables, IDA PMID:9581291

hexosyltransferase activity (molecular function, GO:0016758)
- mgs (Mannosylglycerate synthase): enables, IDA PMID:21288903

identical protein binding (molecular function, GO:0042802)
- mgs: enables, IPI with UniProtKB:Q9RFR0 PMID:15951819

metal ion binding (molecular function, GO:0046872)
- mgs: enables, IDA PMID:21288903

mannosylglycerate biosynthetic process (biological process, GO:0051479)
- mgs: involved in, IDA PMID:10585410

Organism: Rhodothermus marinus
